# MP_SMALL_SEBACEOUS_GLAND

Organism: Mus musculus
Source: MSigDB 2026.2.Mm, Mammalian Phenotype Ontology

decreased size of the sebum secreting glands of the hair shaft

Members (21):
- Far2 (fatty acyl CoA reductase 2)
- Plin2 (perilipin 2)
- Tm9sf4 (transmembrane 9 superfamily member 4)
- Awat2 (acyl-CoA wax alcohol acyltransferase 2)
- Pex3 (peroxisomal biogenesis factor 3)
- Hr (Hr, lysine demethylase and nuclear receptor corepressor)
- Scd1 (stearoyl-Coenzyme A desaturase 1)
- Lepr (leptin receptor)
- Gnrhr (gonadotropin releasing hormone receptor)
- Tgfa (transforming growth factor alpha)
- Gata5 (GATA binding protein 5)
- Lmna (lamin A)
- Mab21l1 (mab-21-like 1)
- Twist2 (twist basic helix-loop-helix transcription factor 2)
- Cst6 (cystatin E/M)
- Mpv17 (MpV17 mitochondrial inner membrane protein)
- Traf6 (TNF receptor-associated factor 6)
- Kiss1r (KISS1 receptor)
- Ptch1 (patched 1)
- Nhlh2 (nescient helix loop helix 2)
- Cbx7 (chromobox 7)

Exact source: MP:0012725
